Curated Gene Ontology annotations of one organism
Evidence codes: IPI physical interaction; ISS sequence or structural similarity; ND no data

biological_process (biological process, GO:0008150)
- P83518 (Ovary-derived ACE interactive factor): involved in, ND

cellular_component (cellular component, GO:0005575)
- P83518: is active in, ND

glucose-6-phosphate dehydrogenase activity (molecular function, GO:0004345)
- ZW (Glucose-6-phosphate 1-dehydrogenase): enables, ISS

molecular_function (molecular function, GO:0003674)
- P83518: enables, ND

protein binding (molecular function, GO:0005515)
- P41495 (Trypsin-modulating oostatic factor): enables, IPI with UniProtKB:P30556 PMID:19023134

Organism: Sarcophaga bullata
